Set: gdi1
Organism: Homo sapiens
Source: Harmonizome dataset GeneRIF Biological Term Annotations
Set type: biological term
Association: gene-biological term associations from literature-supported statements describing functions of genes
Measurement: association by literature curation
GDP dissociation inhibitor 1. GDP dissociation inhibitors are proteins that regulate the GDP-GTP exchange reaction of members of the rab family, small GTP-binding proteins of the ras superfamily, that are involved in vesicular trafficking of molecules between cellular organelles. GDIs slow the rate of dissociation of GDP from rab proteins and release GDP from membrane-bound rabs. GDI1 is expressed primarily in neural and sensory tissues. Mutations in GDI1 have been linked to X-linked nonspecific mental retardation. [provided by RefSeq, Jul 2008] (NCBI Entrez Gene Database, 2664)

Genes (2):
GDI1, RHOA
